# cellular response to insulin-like growth factor stimulus

Organism: Homo sapiens
Source: Gene Ontology annotations
Aspect: biological process
Evidence codes: IDA direct assay; IEA electronic annotation; IMP mutant phenotype

Any process that results in a change in state or activity of a cell (in terms of movement, secretion, enzyme production, gene expression, etc.) as a result of an insulin-like growth factor stimulus.

Genes annotated directly (2):
- SYAP1 (synapse associated protein 1): involved in, IMP PMID:23300339
- SLC25A33 (solute carrier family 25 member 33): involved in, IDA PMID:17596519

Genes annotated directly: involved in, IEA (9):
- CACNA2D3 (calcium voltage-gated channel auxiliary subunit alpha2delta 3)
- CCNA2 (cyclin A2)
- CFL1 (cofilin 1)
- CREB1 (cAMP responsive element binding protein 1)
- CRK (CRK proto-oncogene, adaptor protein)
- FBN1 (fibrillin 1)
- GHSR (growth hormone secretagogue receptor)
- ITGB3 (integrin subunit beta 3)
- TGFB1 (transforming growth factor beta 1)

Identifier: GO:1990314
Synonyms: cellular response to insulin-like growth factor
Parent terms: is a cellular response to peptide hormone stimulus
